Organism: Mus musculus (genes given as human orthologs)
Source: Harmonizome dataset MPO Gene-Phenotype Associations
Set type: phenotype
Association: gene-phenotype associations from phenotyping studies of knockout mice
Measurement: association by various assays depending on phenotype

Genes (7):
- WDR19 (WD repeat domain 19)
- ZBTB16 (zinc finger and BTB domain containing 16)
- RECQL4 (RecQ like helicase 4)
- MKS1 (MKS transition zone complex subunit 1)
- GLI3 (GLI family zinc finger 3)
- RAI1 (retinoic acid induced 1)
- CYP51A1 (cytochrome P450 family 51 subfamily A member 1)

Gene list: polyphalangy
increased number of phalanges in any of the digits (Mammalian Phenotype Ontology, MP_0000413)
Link: http://www.informatics.jax.org/searches/Phat.cgi?id=MP:0000413
